mammillary area
Mus musculus, Enrichr library Allen Brain Atlas

Set type: genes expressed above or below the brain average in a brain structure
Resource: http://www.brain-map.org/

Up-regulated or higher (301):
Kif18a, Baiap2l1, Wfdc1, Ryr3, Ppox, Rpp21, Pdik1l, Mat1a, Egf, Caps2, Ephx3, Lztfl1, Rnase9, Otor, Tmem45b, Gpx7, Gpx6, Arpc1b, Myl12b, Zg16, Kdm4b, Pdia5, Prdm9, Phex, Il20rb, Riok1,
Nlrx1, Elovl3, Btc, Fbxo8, Ghrhr, Rnf40, Ascl2, Fars2, Txnip, Gls, Suv39h2, Spaca7, Slc5a12, Kera, Cul7, Tmco4, Anxa4, Cfb, Asb4, Pkd1l1, Abcc9, Hgd, Ctxn2, Ggcx, Plek2,
Or1d2, Cant1, Tgfbr1, Rpl37, Lamb2, Lox, Nudcd2, Cenpq, C2, Mctp1, Tipin, Or52d1, Me2, Plac1, Gucy2c, Rwdd2b, Lmbr1l, Sec31b, Sft2d2, Myom3, Mylk, S100a6, Wif1, Trim56, Serpina11,
Serpinb12, Btn1a1, C8ORF37, Opn1mw, Crip1, Gnb1l, Aldh16a1, Exosc3, Ythdf2, C2ORF68, Sncaip, Prss41, Ccl19, Gfpt2, Chrdl1, Tmprss11d, Emp3, Recql5, Mybpc2, Gpr22, Edem1, Timp1, Gemin4, Adh4, CSHL1,
Myocd, Alg9, Sass6, Vtn, Nipsnap3a, Rtp2, G3bp1, Il13ra2, Lipt1, Pacrgl, Cdc42ep5, Cd86, TTC30A, Mypn, Uhrf1, Psmg2, P3h1, Vwa1, Fbxo32, Myl9, Klkb1, Cpn1, Hes7, Wdr55, Eddm3b,
Cp, Myh7, Fgl2, Ctsz, Cst11, Nkain4, Crip3, Slc5a2, PIH1D3, Fam76b, Dock7, Vkorc1, Slc6a12, Etaa1, Fzd2, Cacng1, Upk1b, Chtf18, Lrtm1, Tap2, Kif18b, Nkpd1, Ikzf1, Csn2, Ccn4,
Galm, Col1a1, Btn2a2, Rsu1, Arhgap17, Hadh, Clcc1, Igsf1, Cox16, Sell, Adm, Chpt1, Mogat2, Stab1, Slc7a6os, Col5a2, C6ORF211, Il1rn, Slc25a24, Mpzl2, Slitrk6, Serping1, Palld, Pard6g, Efhd1,
Dcdc2a, Slc33a2, Retn, Birc3, Aimp2, Col9a1, Lman1l, Gpr55, Cd74, Gpr174, C10ORF128, Frg1, Itln1, Fbln1, Ca3, Cldn8, Duoxa1, C11ORF86, Tmem79, LOC102723899, Cetn3, Rnf38, Pts, Fcer2a, Catsper3,
Dpep1, Zbp1, Calr3, Eng, Zfp346, Cmklr2, Fastkd5, Pold2, Igf2, Ctsk, Smc1b, Axl, Cartpt, Ccnb1, Trib3, Hoxd10, Lad1, Nup155, Mkrn1, Tm9sf4, Il6ra, Cdk20, Tigd3, Stk4, Krt14,
Bmx, Hhat, C2ORF49, Chrm5, Zdhhc4, Sytl4, Matn1, C1d, Pitx2, Cd300c, Tmem97, Hdc, Cideb, Sav1, Il13ra1, Rnf139, Cyp26a1, Trmt6, Abca13, C3ORF52, Cmtm8, Degs2, Calcrl, Or2t1, Pilra,
Tnfrsf11b, Tbc1d8b, Arl6, Spink1, Tbrg4, Spag11b, F3, Birc5, Peli2, Shroom1, APOBEC3B, Lrrc42, Cln3, D2hgdh, Cyp39a1, Mafk, Txnrd2, Spon2, Tex11, Sla2, Fcgrt, Rnf170, Dnase1l3, Miox, Hpx,
Accs, Wnt3a, Hyal1, Tmem209, Slc67a1, Cop1, Rassf7, Cxcr1, Noxa1, Rbm11, Nupr1, Cav1, Cxcl10, Ccne2, Pde6a, Parvg, Crebzf, Impa2, Afm, Zfp263, Tmem95, Nufip1, Gpr142, Slc5a11, Grhpr

Down-regulated or lower (300):
Rps6ka1, Ccdc91, Cul9, Plcb1, Gpbp1, Camkk1, Aldh5a1, Pink1, Nit1, Gria3, Ccdc87, Rhob, Tmem35a, Sgcb, Rrn3, Pbrm1, Usp5, Paqr9, Pcm1, Lamp1, Lig3, Becn1, Naxd, Rwdd1, Park7,
Cadm4, Preb, Rap1gap2, Whrn, Ndufa2, Wtap, Pde10a, Cand1, Smchd1, Rbsn, Zfp385b, Ap2s1, Bbip1, Oaz3, Rab39b, Crebbp, Wdfy1, ZNF839, Rims1, Tm9sf3, Ppp3r1, Lmbrd2, Caskin1, Atp2b2, Rit2,
Lrrfip1, Fbxo7, Septin9, Pcdhb6, Acvr1b, Il18rap, Cse1l, Cadm3, Dync2li1, Mettl16, Timm44, C19ORF68, Prdm10, Entrep2, Fxr1, ATP5J2-PTCD1, Usp47, Ca11, Stk38, Upk3a, Pccb, Star, Nup188, Asah1, Stac,
Yeats2, Sh3glb2, Rapgef1, Hectd1, Dda1, Piwil2, Dmxl2, Abca3, Cacng2, Thsd7a, Pmm1, Mtdh, Sat1, Ddost, Ganab, Rprd2, Plpbp, Dipk1b, Plxna1, Naa40, Npm2, Kcnab1, Cdkn2a, Gopc, Dgki,
Atp5mc3, Ndrg4, Nell1, Dcaf15, Gak, Afg3l2, Rab28, KIAA1244, Acox3, Atxn2, Jmjd1c, Tesc, Cuedc2, Gria4, Tcerg1, Cplx1, Rtn3, Rnf217, Net1, Magi2, Virma, Klhl17, Men1, Pcyox1, Kif2a,
Ppp6r3, Pdss2, Sowahd, Agpat4, Fam171a1, Ubqln4, Atxn7l3, Htr1b, Rnf157, Dnajb14, Pdcd10, Gtf3c6, Asxl2, Lypd6, Ube4b, Stx7, C19ORF10, Galr3, Rev3l, Kctd2, Ppp1r37, Gdf11, Ctsb, Pds5a, Pik3cb,
Retreg3, Nudt11, Rassf3, C5ORF34, Igf1r, Gnaq, Rbp2, Rnf25, Irf2bp1, Ppp4r2, Zkscan1, Kif3c, Gfod2, FCGR1A, Spire2, Krt12, C1galt1c1, Sar1b, Zfp775, Bcl2l15, Timm13, Ptges, Nptx1, Snrpd1, Plxnb3,
Mtif3, Wwc2, Hexb, Nup85, Impa1, Spsb3, Nsa2, Polg, Rab11fip2, Cpne4, Srpk1, Tmco6, Gpatch1, Id4, Tpd52l2, Purb, Khnyn, ZNF597, Ufm1, Srgap2, Robo3, Rdh14, Usp44, Fkbp2, Bcas2,
Slc35b4, Nqo1, Tpr, Trim35, Sec23ip, Ndufb7, C15ORF41, Zdhhc17, Gga2, St13, Ttll4, Tsks, Mrps26, Xab2, Tmx4, Sanbr, Rufy1, Zfp329, Nsmce3, Dld, Tmem14a, Zfp553, Ahcyl1, Cdk8, Ctr9,
Sel1l, Ucn, Cgn, Slc25a16, Trp73, Polr1e, Rc3h1, Immt, Magi3, Mettl1, Evi5, Slc32a1, Por, Foxp4, Dpp10, Arhgef11, Cep295, Cltc, Tmem106b, Psme2, Ccdc92, Uxs1, Pgap4, CDK11A, Susd4,
Strn, Ecscr, Cct5, Slitrk1, Sdhd, Upk1a, Ralgps1, Acad11, Atp5pb, Bag5, Nme1, Togaram1, ZNF585A, Dnttip1, Sars1, Cops8, Ormdl2, Rp2, Trappc8, Tecpr2, Grid1, Xk, Arf4, Pnpla5, Ripor1,
Ddhd2, Ndufb11, Ppp5c, Nsun7, Ppm1l, Safb2, Ppp2r2d, Zfp704, Cpne8, Nat10, Ppp2r5e, Lgmn, Plekhm2, Lmtk2, Ier5l, Mrpl2, Abcg1, Uba3, Ruvbl2, Ruvbl1, Prelid3a, Socs5, Pqbp1, Dcun1d5, Neo1
